microRNA set: endodeoxyribonuclease activity
Species: Mus musculus
Database: miEAA, miRPathDB GO Molecular function mature

microRNAs (3):
mmu-miR-222-3p mmu-miR-1a-3p mmu-miR-206-3p
